Relations of Homo sapiens BMT2 in MSigDB transcription factor motif sets, through Pathway Commons

BMT2 has its expression controlled by ATF2; FOXF2; FOXJ2; FOXO4; GTF3A; HIF1A; MAZ; MTF1; NFIL3; NRF1; ONECUT1; REPIN1; RFX1; SOX5.